rRNA (cytosine-N4-)-methyltransferase activity
Canis lupus familiaris, Gene Ontology annotations

Catalysis of the reaction: a cytidine in rRNA + S-adenosyl-L-methionine = an N(4)-methylcytidine in rRNA + H+ + S-adenosyl-L-homocysteine.

Identifier: GO:0071424
Parent terms: is a N-methyltransferase activity; is a rRNA (cytosine) methyltransferase activity
Aspect: molecular function
Evidence codes: IEA electronic annotation

Genes annotated directly (1):
- METTL15 (methyltransferase like 15): enables, IEA
